Set: vaginal disease
Species: Homo sapiens
Database: Harmonizome dataset DISEASES Text-mining Gene-Disease Association Evidence Scores
Set type: disease
Association: gene-disease associations from automated text-mining of biomedical literature
Measurement: association by text-mining

Genes (175):
FN1, EZR, SLPI, IL1B, CD4, LAP3, PEPD, SERPINH1, DSPP, CXCL8, DEFB104A, DEFA5, EXTL3, CD79A, IL6, IL1A, SPTB, DEFB4A, TNF, IFI30, TXNL4B, CAT, HP, HPR, GYPC,
SERPINA9, SAP18, TLR4, TLR2, ESR1, PARK7, ATAD2, OR10T2, URI1, FLNA, PRF1, TLR6, FRRS1L, KIF22, LARS1, ATAD3A, HSPD1, ACSBG1, GNRH1, IL1RN, PGF, CRP, GLB1, OR6B2, FUT2,
CA3, LTF, TLR1, LY96, OAZ3, PRAMEF12, WNT10A, DEFB104B, PRKACB, DEFB103A, FUT1, OR10K1, ZBTB32, DEFB103B, AHR, SP8, HSPB7, CRHBP, GNRH2, TNFRSF14, SIGIRR, TCHH, NRIP1, CAMP, ALLC,
IL10, TSPO, DLAT, DDX53, BMX, YME1L1, MPO, CA10, CA1, SHBG, SYN3, SRPX2, TACC3, CD59, PER1, DYNC1I2, REV1, IGFBP1, SHF, BLVRB, DFFB, OR4F29, MMP8, TRIM37, MUC6,
CRH, LYZ, CXCL10, TNNT1, MYD88, NPTXR, TIRAP, IL1R2, RIPK2, MUC5B, SZRD1, HLA-G, CCL20, PNP, ADH1A, HEXD, FMN1, ALB, THEM4, IRF6, FGF9, BMP2K, STC1, GRHL1, FPGS,
KLK8, CACNA1B, TBX3, NAGLU, KLK15, SNRPD1, CA2, PLA2G1B, DEFB1, OR10R2, CD83, NAA50, RER1, GAB2, CCR5, LBP, OXTR, MRPS7, HSPA4, NFKBIA, DAND5, TP53, PRDX6, HES5, HSPA9,
SERPINB6, FBXO17, CHRFAM7A, SP6, PAX7, GP5, SLC18A2, SPTA1, NHS, FOXA1, PTGS2, S100A8, GET4, SERPINA7, IGF1, LORICRIN, IGHV3-30, CD69, SLC5A7, JPT1, KRT7, NDUFS3, BCKDHA, WARS1, LCK
